Organism: Homo sapiens
Source: DisGeNET, all sources
Class: Disease or Syndrome

Score 0.3 or more (1):
COL11A2

Score below 0.1, mostly text-mined (5):
TECTA, COCH, DIAPH1, MYO7A, OTOGL

Disease: Deafness, Autosomal Dominant 13
UMLS: C1866095
